# vascular associated smooth muscle cell migration

Organism: Macaca mulatta
Source: Gene Ontology annotations
Aspect: biological process
Evidence codes: IEA electronic annotation

The orderly movement of a vascular associated smooth muscle cell from one site to another.

Genes annotated directly (1):
- DDIT3 (DNA damage inducible transcript 3): involved in, IEA

Identifier: GO:1904738
Synonyms: vascular smooth muscle cell migration
Parent terms: is a smooth muscle cell migration
